# pectoral fin skeleton

Organism: Danio rerio
Source: FishEnrichr library Phenotype GeneRIF Predicted zscore
Set type: genes predicted for the term from their co-expression with genes already linked to it

Genes (89):
- actc2 (actin, alpha, cardiac muscle 2)
- actn3a (actinin alpha 3a)
- ahr2 (aryl hydrocarbon receptor 2)
- alcama (activated leukocyte cell adhesion molecule a)
- and1 (actinodin1)
- and2 (actinodin2)
- anxa3a (annexin A3a)
- ascl1b (achaete-scute family bHLH transcription factor 1b)
- atp1a1a.2 (ATPase Na+/K+ transporting subunit alpha 1a, tandem duplicate 2)
- bmp2a (bone morphogenetic protein 2a)
- cav3 (caveolin 3)
- cdh2 (cadherin 2, type 1, N-cadherin (neuronal))
- cdon (cell adhesion associated, oncogene regulated)
- cfl1l (cofilin 1 (non-muscle), like)
- clcn2c (chloride voltage-gated channel 2c)
- col11a2 (collagen, type XI, alpha 2)
- col18a1a (collagen type XVIII alpha 1 chain a)
- col1a1a (collagen, type I, alpha 1a)
- col1a1b (collagen, type I, alpha 1b)
- col4a5 (collagen type IV alpha 5 chain)
- col4a6 (collagen, type IV, alpha 6)
- dlx3b (distal-less homeobox 3b)
- dlx5a (distal-less homeobox 5a)
- dtnba (dystrobrevin, beta a)
- egfl6 (EGF like domain multiple 6)
- epha4a (eph receptor A4a)
- evx2 (even-skipped homeobox 2)
- ewsr1a (EWS RNA binding protein 1a)
- fgf3 (fibroblast growth factor 3)
- fgfr2 (fibroblast growth factor receptor 2)
- foxi3a (forkhead box I3a)
- foxo4 (forkhead box O4)
- fras1 (Fraser extracellular matrix complex subunit 1)
- frem2a (FRAS1 related extracellular matrix 2a)
- frem3 (Fras1 related extracellular matrix 3)
- fus (FUS DNA/RNA binding protein)
- fzd2 (frizzled class receptor 2)
- gcm2 (GCM transcription factor 2)
- hmcn2 (hemicentin 2)
- hspb7 (heat shock protein family B (small) member 7)
- isl2a (ISL LIM homeobox 2a)
- itga8 (integrin subunit alpha 8)
- jam3b (junctional adhesion molecule 3b)
- kank2 (KN motif and ankyrin repeat domains 2)
- lrrc39 (leucine rich repeat containing 39)
- lum (lumican)
- meis1b (Meis homeobox 1 b)
- mmp11a (matrix metallopeptidase 11a)
- mustn1b (musculoskeletal, embryonic nuclear protein 1b)
- myhz2 (myosin, heavy polypeptide 2, fast muscle specific)
- mylk3 (myosin light chain kinase 3)
- mylpfa (myosin light chain, phosphorylatable, fast skeletal muscle a)
- myo18aa (myosin XVIIIAa)
- myo18ab (myosin XVIIIA b)
- myo1ea (myosin IEa)
- net1 (neuroepithelial cell transforming 1)
- ngs (notochord granular surface)
- nppa (natriuretic peptide A)
- nppb (natriuretic peptide B)
- nr2f1a (nuclear receptor subfamily 2, group F, member 1a)
- nr2f2 (nuclear receptor subfamily 2, group F, member 2)
- otpb (orthopedia homeobox b)
- pax6b (paired box 6b)
- pax9 (paired box 9)
- pcdh18b (protocadherin 18b)
- popdc2 (popeye domain cAMP effector 2)
- pou3f2b (POU class 3 homeobox 2b)
- ppp2r3a (protein phosphatase 2, regulatory subunit B'', alpha)
- ppp3ca (protein phosphatase 3, catalytic subunit, alpha isozyme)
- rhbg (Rh family B glycoprotein)
- robo2 (roundabout, axon guidance receptor, homolog 2 (Drosophila))
- rock2a (rho-associated, coiled-coil containing protein kinase 2a)
- slc12a10.2 (solute carrier family 12 member 10, tandem duplicate 2)
- slc6a5 (solute carrier family 6 member 5)
- slit3 (slit homolog 3 (Drosophila))
- smad1 (SMAD family member 1)
- sp9 (sp9 transcription factor)
- sparc (secreted protein, acidic, cysteine-rich (osteonectin))
- tfap2a (transcription factor AP-2 alpha)
- thbs4b (thrombospondin 4b)
- tnni2a.4 (troponin I type 2a (skeletal, fast), tandem duplicate 4)
- tnnt2a (troponin T type 2a (cardiac))
- tnnt3a (troponin T type 3a (skeletal, fast))
- trim63a (tripartite motif containing 63a)
- vdac2 (voltage-dependent anion channel 2)
- vwa2 (von Willebrand factor A domain containing 2)
- wnt5b (wingless-type MMTV integration site family, member 5b)
- yap1 (Yes1 associated transcriptional regulator)
- znf503 (zinc finger protein 503)
